Organism: Caenorhabditis elegans
Source: Alliance of Genome Resources curated wild-type expression (part 5 of 5)
Further genes annotated only to more specific terms: 651

Genes expressed here, continued:
- rpl-17: (Nematoda Life Stage, in situ reporter) PMID:15338614
- sec-10: (Nematoda Life Stage, in situ reporter) PMID:25301900
- npr-6: (Nematoda Life Stage, in situ reporter) PMID:15338614; (Nematoda Life Stage, in situ reporter) PMID:25372608
- srh-11: (Nematoda Life Stage, in situ reporter) PMID:15338614
- lsy-2: (Nematoda Life Stage, in situ reporter) PMID:17244357
- daf-19: (Nematoda Life Stage, in situ reporter) PMID:17244357; (Nematoda Life Stage, in situ reporter) PMID:23586691
- vps-32.1: (Nematoda Life Stage, in situ reporter) PMID:15338614
- gtl-1: (Nematoda Life Stage, in situ reporter) PMID:15338614
- catp-6: (Nematoda Life Stage, expression assay) PMID:29547664; (Nematoda Life Stage, in situ reporter) PMID:24130856
- nduf-2.2: (Nematoda Life Stage, in situ reporter) PMID:38810637
- flp-18: (Nematoda Life Stage, in situ reporter) PMID:23658528; (Nematoda Life Stage, in situ reporter) PMID:15338614
- rab-39 (Ras-related protein rab-39): (Nematoda Life Stage, in situ reporter) PMID:24098140
- ins-22: (Nematoda Life Stage, in situ reporter) PMID:23539137
- dop-1: (Nematoda Life Stage, in situ reporter) PMID:32468214; (Nematoda Life Stage, in situ reporter) PMID:15378064; 1 more
- sphk-1: (Nematoda Life Stage, in situ reporter) PMID:23223309
- dop-5: (Nematoda Life Stage, in situ reporter) PMID:14568548
- ttc-1: (Nematoda Life Stage, in situ reporter) PMID:15338614
- C05C8.1: (Nematoda Life Stage, in situ reporter) PMID:15338614
- ets-5: (Nematoda Life Stage, in situ reporter) PMID:33184226; (Nematoda Life Stage, in situ reporter) PMID:11175356
- stau-1: (Nematoda Life Stage, in situ reporter) PMID:15338614
- acdh-11: (Nematoda Life Stage, in situ reporter) PMID:15338614
- glb-28: (Nematoda Life Stage, in situ reporter) PMID:18844991
- tbcd-1: (Nematoda Life Stage, in situ reporter) PMID:15338614
- pqbp-1.1: (Nematoda Life Stage, in situ reporter) PMID:19119319; (Nematoda Life Stage, in situ reporter) PMID:15338614
- glb-29 (Globin domain-containing protein): (Nematoda Life Stage, in situ reporter) PMID:18844991
- Y75B8A.7: (Nematoda Life Stage, in situ reporter) PMID:15338614
- fat-2: (Nematoda Life Stage, in situ reporter) PMID:15338614
- rap-2: (Nematoda Life Stage, in situ reporter) PMID:15338614
- bec-1: (Nematoda Life Stage, in situ reporter) PMID:15338614
- inx-9: (Nematoda Life Stage, immunohistochemistry) PMID:25195067
- sel-9: (Nematoda Life Stage, in situ reporter) PMID:15338614
- dhs-16: (Nematoda Life Stage, in situ reporter) PMID:22505847
- gpa-10: (Nematoda Life Stage, in situ reporter) PMID:15338614
- lig-4 (DNA ligase IV): (Nematoda Life Stage, in situ reporter) PMID:18284693
- Y108G3AL.2: (Nematoda Life Stage, in situ reporter) PMID:15338614
- ifp-1: (Nematoda Life Stage, in situ reporter) PMID:29511101
- drr-2: (Nematoda Life Stage, in situ reporter) PMID:20456299
- dnj-1: (Nematoda Life Stage, in situ reporter) PMID:27916661
- xdh-1: (Nematoda Life Stage, in situ reporter) PMID:32009302
- isw-1: (adult hermaphrodite Ce, in situ reporter) PMID:22901814
- mthf-1: (Nematoda Life Stage, in situ reporter) PMID:15338614
- T24H10.1: (Nematoda Life Stage, in situ reporter) PMID:15338614
- unc-79: (Nematoda Life Stage, in situ reporter) PMID:17350263
- mir-8196.1: (Nematoda Life Stage, in situ reporter) PMID:29481550
- istr-1: (Nematoda Life Stage, in situ reporter) PMID:15338614
- har-1: (Nematoda Life Stage, in situ reporter) PMID:15338614; (Nematoda Life Stage, in situ reporter) PMID:21611156
- lin-22 (Helix-loop-helix protein lin-22): (Nematoda Life Stage, in situ reporter) PMID:15338614
- rpia-1: (Nematoda Life Stage, in situ reporter) PMID:7581455
- hil-1: (Nematoda Life Stage, immunohistochemistry) PMID:12082149
- nhr-68: (Nematoda Life Stage, in situ reporter) PMID:17244357
- tag-297 (ShKT domain-containing protein): (Nematoda Life Stage, in situ reporter) PMID:16480708
- yop-1: (Nematoda Life Stage, in situ reporter) PMID:21611156; (Nematoda Life Stage, in situ reporter) PMID:15338614
- C27F2.7: (Nematoda Life Stage, in situ reporter) PMID:24058822
- srt-47: (Nematoda Life Stage, in situ reporter) PMID:20713521
- mec-15: (Nematoda Life Stage, in situ reporter) PMID:32467239; (Nematoda Life Stage, in situ reporter) PMID:23527112
- mir-80: (Nematoda Life Stage, in situ reporter) PMID:24009527; (Nematoda Life Stage, in situ reporter) PMID:18981266
- ttc-17 (TPR_REGION domain-containing protein): (Nematoda Life Stage, in situ reporter) PMID:32694842
- lim-4: (Nematoda Life Stage, in situ reporter) PMID:17244357
- sin-3: (Nematoda Life Stage, in situ reporter) PMID:15338614
- zig-2: (Nematoda Life Stage, in situ reporter) PMID:11809975
- glb-31: (Nematoda Life Stage, in situ reporter) PMID:18844991
- rskn-2: (Nematoda Life Stage, in situ reporter) PMID:15338614
- grl-29: (Nematoda Life Stage, in situ reporter) PMID:15338614
- mec-3: (L2 larva Ce, in situ reporter) PMID:22901814
- gon-1: (Nematoda Life Stage, in situ reporter) PMID:15338614
- sre-7: (Nematoda Life Stage, in situ reporter) PMID:15338614; (Nematoda Life Stage, in situ reporter) PMID:29293491
- sptf-1: (L4 larva Ce, in situ reporter) PMID:22901814; (L2 larva Ce, in situ reporter) PMID:22901814
- mai-2: (Nematoda Life Stage, in situ reporter) PMID:15338614
- srab-16: (Nematoda Life Stage, in situ reporter) PMID:15338614
- ceh-20: (Nematoda Life Stage, in situ reporter) PMID:23788625
- srab-5: (Nematoda Life Stage, in situ reporter) PMID:15338614
- mir-41: (Nematoda Life Stage, in situ reporter) PMID:18981266
- dop-2: (Nematoda Life Stage, in situ reporter) PMID:14568548
- pgp-9: (Nematoda Life Stage, in situ reporter) PMID:15338614
- ptl-1: (Nematoda Life Stage, in situ reporter) PMID:15338614; (Nematoda Life Stage, in situ reporter) PMID:21611156; 2 more
- zig-6: (Nematoda Life Stage, in situ reporter) PMID:17848203
- php-3 (Homeobox protein php-3): (Nematoda Life Stage, in situ reporter) PMID:17244357
- mir-34: (Nematoda Life Stage, in situ reporter) PMID:29481550
- klp-20 (Kinesin-like protein klp-20): (L1 larva Ce, expression assay) PMID:36893881; (Nematoda Life Stage, in situ reporter) PMID:15338614
- C18F10.2: (Nematoda Life Stage, in situ reporter) PMID:15338614
- nlp-1: (Nematoda Life Stage, in situ reporter) PMID:11717458; (Nematoda Life Stage, in situ reporter) PMID:10676452
- sqv-7: (Nematoda Life Stage, in situ reporter) PMID:15338614
- str-125: (Nematoda Life Stage, in situ reporter) PMID:29293491
- W08F4.3: (Nematoda Life Stage, in situ reporter) PMID:15338614
- F10C2.5: (Nematoda Life Stage, in situ reporter) PMID:35192599
- mtm-1: (Nematoda Life Stage, in situ reporter) PMID:12788949; (Nematoda Life Stage, in situ reporter) PMID:21490059
- ceh-82: (L1 larva Ce, in situ reporter) PMID:22901814
- dop-6: (Nematoda Life Stage, in situ reporter) PMID:15338614
- epg-6: (Nematoda Life Stage, in situ reporter) PMID:15338614
- kin-19: (Nematoda Life Stage, in situ reporter) PMID:15338614
- lys-8: (Nematoda Life Stage, in situ reporter) PMID:17526726
- dgk-4: (Nematoda Life Stage, in situ reporter) PMID:15338614
- ttyh-1: (Nematoda Life Stage, in situ reporter) PMID:15338614
- ech-1.2: (Nematoda Life Stage, in situ reporter) PMID:15338614
- nhr-183: (Nematoda Life Stage, in situ reporter) PMID:17244357
- ztf-26: (Nematoda Life Stage, in situ reporter) PMID:23586691
- hmg-6: (Nematoda Life Stage, in situ reporter) PMID:16777607
- glb-22: (Nematoda Life Stage, in situ reporter) PMID:18844991
- R02F2.1: (Nematoda Life Stage, in situ reporter) PMID:15338614
- xbx-4: (Nematoda Life Stage, in situ reporter) PMID:22683808
- klp-13: (Nematoda Life Stage, in situ reporter) PMID:15338614
- nas-32: (Nematoda Life Stage, in situ reporter) PMID:20109220
- tps-1: (dauer larva Ce, in situ reporter) PMID:26290173; (Nematoda Life Stage, in situ reporter) PMID:15338614
- sago-1: (Nematoda Life Stage, in situ reporter) PMID:15338614
- egl-44: (Nematoda Life Stage, in situ reporter) PMID:23586691
- C35E7.4: (Nematoda Life Stage, in situ reporter) PMID:16458514
- fkh-9: (Nematoda Life Stage, in situ reporter) PMID:12568714; (Nematoda Life Stage, in situ reporter) PMID:23586691
- srw-112: (Nematoda Life Stage, in situ reporter) PMID:15338614
- str-143: (Nematoda Life Stage, in situ reporter) PMID:29293491
- gasr-8: (Nematoda Life Stage, in situ reporter) PMID:22683808
- hmg-20: (Nematoda Life Stage, in situ reporter) PMID:17244357
- gmeb-1 (SAND domain-containing protein): (L2 larva Ce, in situ reporter) PMID:22901814
- aat-1: (Nematoda Life Stage, in situ reporter) PMID:15338614; (adult Ce, in situ reporter) PMID:32675325
- C23H4.6: (Nematoda Life Stage, in situ reporter) PMID:15338614
- amph-1: (Nematoda Life Stage, in situ reporter) PMID:19915558; (Nematoda Life Stage, in situ reporter) PMID:15338614
- erm-1: (Nematoda Life Stage, in situ reporter) PMID:15338614
- glb-7 (Globin domain-containing protein): (Nematoda Life Stage, in situ reporter) PMID:18844991
- gpa-7 (Guanine nucleotide-binding protein alpha-7 subunit): (Nematoda Life Stage, in situ reporter) PMID:15338614
- srbc-52: (Nematoda Life Stage, in situ reporter) PMID:15338614
- srx-114: (Nematoda Life Stage, in situ reporter) PMID:15338614
- dyla-1: (Nematoda Life Stage, in situ reporter) PMID:17244357
- mir-784: (Nematoda Life Stage, in situ reporter) PMID:18981266
- srt-13: (Nematoda Life Stage, in situ reporter) PMID:15338614
- nhr-219: (Nematoda Life Stage, in situ reporter) PMID:22683808
- unc-1: (Nematoda Life Stage, in situ reporter) PMID:17658257
- eif-2A: (Nematoda Life Stage, in situ reporter) PMID:15338614
- ham-1: (L3 larva Ce, in situ reporter) PMID:22901814
- ser-5: (Nematoda Life Stage, in situ reporter) PMID:19193891; (Nematoda Life Stage, in situ reporter) PMID:25594177; 2 more
- T06G6.5: (Nematoda Life Stage, in situ reporter) PMID:17244357
- mksr-2: (Nematoda Life Stage, in situ reporter) PMID:22683808
- rpn-8: (Nematoda Life Stage, in situ reporter) PMID:15338614
- ppk-3: (Nematoda Life Stage, in situ reporter) PMID:17612406; (Nematoda Life Stage, in situ reporter) PMID:15338614; 1 more
- mir-72: (Nematoda Life Stage, in situ reporter) PMID:18981266
- unc-46: (Nematoda Life Stage, in situ reporter) PMID:17558401
- trpa-1: (Nematoda Life Stage, in situ reporter) PMID:17450139
- uaf-2 (RNA-binding protein;Splicing factor U2AF 35 kDa subunit): (Nematoda Life Stage, in situ reporter) PMID:15338614
- fubl-1: (Nematoda Life Stage, in situ reporter) PMID:15338614
- cah-5: (Nematoda Life Stage, in situ reporter) PMID:21435556
- ubc-20: (Nematoda Life Stage, in situ reporter) PMID:15338614
- gpr-158: (Nematoda Life Stage, in situ reporter) PMID:17612406
- dac-1: (L2 larva Ce, in situ reporter) PMID:22901814
- F56A8.3 (Disease resistance R13L4/SHOC-2-like LRR domain-containing protein;uncharacterized protein): (Nematoda Life Stage, in situ reporter) PMID:25874557
- tbx-35: (Nematoda Life Stage, in situ reporter) PMID:17244357
- mig-14: (Nematoda Life Stage, in situ reporter) PMID:18160347
- djr-1.2: (Nematoda Life Stage, in situ reporter) PMID:22523093; (Nematoda Life Stage, in situ reporter) PMID:15338614
- ccdc-149: (Nematoda Life Stage, in situ reporter) PMID:15780142
- wdr-5.2 (WD repeat-containing protein wdr-5.2): (Nematoda Life Stage, in situ reporter) PMID:15338614
- eel-1 (HECT-type E3 ubiquitin transferase): (Nematoda Life Stage, in situ reporter) PMID:28445732; (Nematoda Life Stage, in situ reporter) PMID:16049479
- nssp-7: (Nematoda Life Stage, in situ reporter) PMID:15338614
- mir-53 (ncRNA): (Nematoda Life Stage, in situ reporter) PMID:18981266
- srn-1: (Nematoda Life Stage, in situ reporter) PMID:29293491
- poml-1: (Nematoda Life Stage, in situ reporter) PMID:22087002
- nhr-181: (Nematoda Life Stage, in situ reporter) PMID:17244357
- F08D12.7: (Nematoda Life Stage, in situ reporter) PMID:16480708
- glna-1: (Nematoda Life Stage, in situ reporter) PMID:24243022
- otub-1: (Nematoda Life Stage, in situ reporter) PMID:21611156; (Nematoda Life Stage, in situ reporter) PMID:17612406
- nra-2: (Nematoda Life Stage, in situ reporter) PMID:19609303
- atln-2: (Nematoda Life Stage, in situ reporter) PMID:30718476
- mir-61: (Nematoda Life Stage, in situ reporter) PMID:18981266; (Nematoda Life Stage, in situ reporter) PMID:19235721
- ceh-31: (L3 larva Ce, in situ reporter) PMID:22901814; (Nematoda Life Stage, in situ reporter) PMID:17244357
- vpr-1: (Nematoda Life Stage, in situ reporter) PMID:22264801
- mig-38: (Nematoda Life Stage, in situ reporter) PMID:15338614
- sra-25: (Nematoda Life Stage, in situ reporter) PMID:15338614
- atf-2: (Nematoda Life Stage, in situ reporter) PMID:17244357
- lron-14 (eLRR (extracellular Leucine-Rich Repeat) ONly): (Nematoda Life Stage, in situ reporter) PMID:22138642
- lgc-46: (Nematoda Life Stage, in situ reporter) PMID:17612406; (Nematoda Life Stage, in situ reporter) PMID:28317880
- arr-1: (Nematoda Life Stage, in situ reporter) PMID:15338614
- C33A11.2: (Nematoda Life Stage, in situ reporter) PMID:24098140
- C03A3.2: (Nematoda Life Stage, in situ reporter) PMID:15338614
- srb-5: (Nematoda Life Stage, in situ reporter) PMID:15338614
- toc-1: (Nematoda Life Stage, in situ reporter) PMID:15338614
- smf-3 (NRAMP-like transporter smf-3): (Nematoda Life Stage, in situ reporter) PMID:19785996; (Nematoda Life Stage, in situ reporter) PMID:19924247
- sad-1 (Serine/threonine kinase SAD-1): (Nematoda Life Stage, in situ reporter) PMID:24910101; (Nematoda Life Stage, in situ reporter) PMID:15338614
- aldo-1: (Nematoda Life Stage, in situ reporter) PMID:15338614; (Nematoda Life Stage, in situ reporter) PMID:21611156
- sma-4: (Nematoda Life Stage, in situ reporter) PMID:17244357
- mir-231: (Nematoda Life Stage, in situ reporter) PMID:18981266
- nstp-10: (Nematoda Life Stage, in situ reporter) PMID:15338614
- mxl-1: (Nematoda Life Stage, in situ reporter) PMID:9764821
- tbc-3: (Nematoda Life Stage, in situ reporter) PMID:18497747
- mdf-1: (larva Ce, in situ reporter) PMID:22901814
- clp-9: (Nematoda Life Stage, in situ reporter) PMID:15338614
- ubc-3: (Nematoda Life Stage, in situ reporter) PMID:15338614
- sri-34: (Nematoda Life Stage, in situ reporter) PMID:15338614
- grd-8 (Ground-like domain-containing protein): (Nematoda Life Stage, in situ reporter) PMID:15338614
- pps-1 (Sulfate adenylyltransferase): (Nematoda Life Stage, in situ reporter) PMID:15338614
- srz-13 (Serpentine Receptor, class Z): (Nematoda Life Stage, in situ reporter) PMID:15338614; (Nematoda Life Stage, in situ reporter) PMID:29293491
- nlp-3: (Nematoda Life Stage, in situ reporter) PMID:11717458; (Nematoda Life Stage, in situ reporter) PMID:10676452
- sol-2: (Nematoda Life Stage, in situ reporter) PMID:22958824
- bbs-2: (Nematoda Life Stage, in situ reporter) PMID:22683808; (Nematoda Life Stage, in situ reporter) PMID:15338614
- sre-27: (Nematoda Life Stage, in situ reporter) PMID:15338614
- nkcc-1: (Nematoda Life Stage, in situ reporter) PMID:25644702
- glod-4 (Glyoxalase 1): (Nematoda Life Stage, in situ reporter) PMID:15338614
- pqm-1: (Nematoda Life Stage, in situ reporter) PMID:17244357
- drn-1: (Nematoda Life Stage, in situ reporter) PMID:15338614
- such-1: (Nematoda Life Stage, in situ reporter) PMID:20944012
- nlp-11: (Nematoda Life Stage, in situ reporter) PMID:11717458; (Nematoda Life Stage, in situ reporter) PMID:10676452
- dmd-5: (Nematoda Life Stage, in situ reporter) PMID:15338614; (Nematoda Life Stage, in situ reporter) PMID:17244357
- sel-15: (Nematoda Life Stage, in situ reporter) PMID:15338614
- mir-45: (Nematoda Life Stage, in situ reporter) PMID:18981266
- F47D12.6: (Nematoda Life Stage, in situ reporter) PMID:15338614
- numr-1: (Nematoda Life Stage, in situ reporter) PMID:20501697
- bltp-2 (FMP27/BLTP2/Hobbit GFWDK motif-containing RBG unit domain-containing protein): (Nematoda Life Stage, in situ reporter) PMID:15338614
- snb-1: (Nematoda Life Stage, in situ reporter) PMID:15338614
- dma-1: (Nematoda Life Stage, in situ reporter) PMID:22138642
- nlp-43: (Nematoda Life Stage, in situ reporter) PMID:15338614
- W09C5.1: (Nematoda Life Stage, in situ reporter) PMID:15338614; (Nematoda Life Stage, in situ reporter) PMID:21611156
- fozi-1: (Nematoda Life Stage, immunohistochemistry) PMID:17138663
- srx-12: (Nematoda Life Stage, in situ reporter) PMID:15338614
- ZK792.1: (Nematoda Life Stage, in situ reporter) PMID:15338614
- arl-13: (Nematoda Life Stage, in situ reporter) PMID:15338614
- nhr-47: (Nematoda Life Stage, in situ reporter) PMID:17244357
- mir-250: (Nematoda Life Stage, in situ reporter) PMID:18981266
- F32D8.15: (Nematoda Life Stage, in situ reporter) PMID:18284693
- srt-45: (Nematoda Life Stage, in situ reporter) PMID:20713521
- F13E6.1 (D52 family tumor protein): (Nematoda Life Stage, in situ reporter) PMID:15338614
- K05D4.9 (Serpentine receptor class r-10): (Nematoda Life Stage, in situ reporter) PMID:15338614
- tmem-189: (Nematoda Life Stage, in situ reporter) PMID:15338614
- ins-5: (Nematoda Life Stage, in situ reporter) PMID:23539137
- nhr-43: (Nematoda Life Stage, in situ reporter) PMID:16777607; (Nematoda Life Stage, in situ reporter) PMID:17244357
- aptf-4: (Nematoda Life Stage, in situ reporter) PMID:17244357
- sprr-2: (Nematoda Life Stage, in situ reporter) PMID:30779740
- pqe-1: (Nematoda Life Stage, in situ reporter) PMID:15338614
- unc-86: (Nematoda Life Stage, in situ reporter) PMID:23586691
- npr-13: (Nematoda Life Stage, in situ reporter) PMID:15338614
- let-653: (Nematoda Life Stage, in situ reporter) PMID:15338614
- xbx-9: (Nematoda Life Stage, in situ reporter) PMID:22683808
- rep-1: (Nematoda Life Stage, in situ reporter) PMID:19090809
- rnr-1: (Nematoda Life Stage, in situ reporter) PMID:15338614
- ins-13: (Nematoda Life Stage, in situ reporter) PMID:23539137
- srsx-12: (Nematoda Life Stage, in situ reporter) PMID:29293491
- efl-3: (Nematoda Life Stage, in situ reporter) PMID:21596899
- str-74: (Nematoda Life Stage, in situ reporter) PMID:28108553
- srj-45: (Nematoda Life Stage, in situ reporter) PMID:28108553
- ceh-85: (Nematoda Life Stage, in situ reporter) PMID:17244357
- vps-8: (Nematoda Life Stage, in situ reporter) PMID:15338614
- hmit-1.3: (Nematoda Life Stage, in situ reporter) PMID:15338614
- ser-4: (Nematoda Life Stage, in situ reporter) PMID:17082916; (Nematoda Life Stage, in situ reporter) PMID:23023001
- mrp-6: (Nematoda Life Stage, in situ reporter) PMID:15338614
- plr-1: (Nematoda Life Stage, in situ reporter) PMID:25448694; (Nematoda Life Stage, in situ reporter) PMID:24401370
- egl-21: (Nematoda Life Stage, in situ reporter) PMID:12657671
- ugt-58: (Nematoda Life Stage, in situ reporter) PMID:15338614
- rab-6.2: (Nematoda Life Stage, in situ reporter) PMID:15338614
- tmie-1: (Nematoda Life Stage, in situ reporter) PMID:21611156; (Nematoda Life Stage, in situ reporter) PMID:15338614
- K10B2.4: (Nematoda Life Stage, in situ reporter) PMID:18284693
- srb-3: (Nematoda Life Stage, in situ reporter) PMID:15338614
- zig-10: (adult Ce, in situ reporter) PMID:26777275; (larva Ce, in situ reporter) PMID:26777275; 1 more
- B0228.7: (Nematoda Life Stage, in situ reporter) PMID:15338614
- nlp-2: (Nematoda Life Stage, in situ reporter) PMID:11717458; (Nematoda Life Stage, in situ reporter) PMID:10676452
- F55G11.7: (Nematoda Life Stage, in situ reporter) PMID:17526726
- T10B11.6: (Nematoda Life Stage, in situ reporter) PMID:21611156; (Nematoda Life Stage, in situ reporter) PMID:15338614
- sahd-1: (Nematoda Life Stage, in situ reporter) PMID:15338614
- Y71F9AL.9: (Nematoda Life Stage, in situ reporter) PMID:15338614
- algn-5: (Nematoda Life Stage, in situ reporter) PMID:15338614
- cel-1: (Nematoda Life Stage, in situ reporter) PMID:15338614
- his-61: (Nematoda Life Stage, in situ reporter) PMID:15338614
- dlc-1: (Nematoda Life Stage, in situ reporter) PMID:15338614
- hnd-1: (Nematoda Life Stage, in situ reporter) PMID:15338614
- ptr-19 (SSD domain-containing protein): (Nematoda Life Stage, in situ reporter) PMID:15338614
- srx-41 (7TM GPCR serpentine receptor class x (Srx) domain-containing protein): (Nematoda Life Stage, in situ reporter) PMID:17244357
- C25E10.12: (Nematoda Life Stage, in situ reporter) PMID:15338614
- bath-42: (Nematoda Life Stage, in situ reporter) PMID:15338614
- srab-15: (Nematoda Life Stage, in situ reporter) PMID:15338614
- srt-26: (Nematoda Life Stage, in situ reporter) PMID:15338614
- C18F10.7: (Nematoda Life Stage, in situ reporter) PMID:15338614
- lhpp-1: (Nematoda Life Stage, in situ reporter) PMID:15338614
- exc-5: (Nematoda Life Stage, in situ reporter) PMID:11415987
- eif-3.L: (Nematoda Life Stage, in situ reporter) PMID:15338614
- srh-279: (Nematoda Life Stage, in situ reporter) PMID:15338614
- zig-5: (Nematoda Life Stage, in situ reporter) PMID:15338614
- nhr-80: (Nematoda Life Stage, in situ reporter) PMID:21423649
- mbf-1: (Nematoda Life Stage, in situ reporter) PMID:15338614
- nhr-17: (Nematoda Life Stage, in situ reporter) PMID:16458514; (Nematoda Life Stage, in situ reporter) PMID:15338614
- dyn-1: (Nematoda Life Stage, in situ reporter) PMID:15338614
- F54G2.1: (Nematoda Life Stage, in situ reporter) PMID:15338614
- srj-24: (Nematoda Life Stage, in situ reporter) PMID:15338614
- mig-10: (Nematoda Life Stage, in situ reporter) PMID:15338614; (Nematoda Life Stage, in situ reporter) PMID:16563765; 1 more
- glb-19: (Nematoda Life Stage, in situ reporter) PMID:18844991
- C08F11.1: (Nematoda Life Stage, in situ reporter) PMID:15338614
- mir-269: (Nematoda Life Stage, in situ reporter) PMID:18981266
- qui-1: (Nematoda Life Stage, expression assay) PMID:35201977
- grl-8 (Ground-like domain-containing protein): (Nematoda Life Stage, in situ reporter) PMID:15338614
- nud-1: (Nematoda Life Stage, in situ reporter) PMID:22683808
- pamn-1: (Nematoda Life Stage, in situ reporter) PMID:15338614
- srb-7: (Nematoda Life Stage, in situ reporter) PMID:29293491; (Nematoda Life Stage, in situ reporter) PMID:15338614
- srab-3: (Nematoda Life Stage, in situ reporter) PMID:15338614
- rer-1: (larva Ce, in situ reporter) PMID:20226563; (adult Ce, in situ reporter) PMID:20226563; 1 more
- nhr-228: (Nematoda Life Stage, in situ reporter) PMID:17244357
- srb-13 (Serpentine receptor class beta-13): (Nematoda Life Stage, in situ reporter) PMID:15338614; (Nematoda Life Stage, in situ reporter) PMID:29293491
- nhr-111: (Nematoda Life Stage, in situ reporter) PMID:22690911
- fkh-2: (Nematoda Life Stage, in situ reporter) PMID:17244357; (L3 larva Ce, in situ reporter) PMID:22901814
- Y37E11B.5 (tRNA-dihydrouridine(47) synthase): (Nematoda Life Stage, in situ reporter) PMID:15338614
- glt-4 (Amino acid transporter;Putative sodium-dependent excitatory amino acid transporter glt-4): (Nematoda Life Stage, in situ reporter) PMID:17681948
- ptb-1: (Nematoda Life Stage, in situ reporter) PMID:15338614
- F10E9.11 (rRNA-processing protein FYV7): (Nematoda Life Stage, in situ reporter) PMID:15338614
- smgl-1: (Nematoda Life Stage, in situ reporter) PMID:15338614
- ttx-3: (L2 larva Ce, in situ reporter) PMID:22901814
- acs-4: (larva Ce, in situ reporter) PMID:26121959; (adult Ce, in situ reporter) PMID:26121959
- tbx-37: (Nematoda Life Stage, in situ reporter) PMID:17244357
- wwp-1: (Nematoda Life Stage, in situ reporter) PMID:15338614; (Nematoda Life Stage, in situ reporter) PMID:16049479
- rgs-7: (adult Ce, in situ reporter) PMID:22901814
- eak-7: (Nematoda Life Stage, in situ reporter) PMID:15338614
- vav-1: (Nematoda Life Stage, in situ reporter) PMID:15338614
- nhr-51: (Nematoda Life Stage, in situ reporter) PMID:17244357
- nhr-188: (Nematoda Life Stage, in situ reporter) PMID:17244357
- gpa-8: (Nematoda Life Stage, in situ reporter) PMID:15338614
- ncs-4 (EF-hand domain-containing protein): (Nematoda Life Stage, in situ reporter) PMID:25653349
- lgc-56: (Nematoda Life Stage, in situ reporter) PMID:15338614
- dmd-9: (L4 larva Ce, expression assay) PMID:36454093; (Nematoda Life Stage, in situ reporter) PMID:17244357
- nphp-1: (Nematoda Life Stage, in situ reporter) PMID:22683808; (Nematoda Life Stage, in situ reporter) PMID:15338614
- swsn-7 (ARID domain-containing protein;SWI/SNF chromatin remodeling complex subunit swsn-7): (Nematoda Life Stage, in situ reporter) PMID:15338614
- C29H12.2: (Nematoda Life Stage, in situ reporter) PMID:15338614
- tor-1: (Nematoda Life Stage, in situ reporter) PMID:24098140
- elf-1: (Nematoda Life Stage, in situ reporter) PMID:17244357
- pde-3: (Nematoda Life Stage, in situ reporter) PMID:15338614
- ags-3: (Nematoda Life Stage, in situ reporter) PMID:21832186; (Nematoda Life Stage, in situ reporter) PMID:18629017
- egl-27: (Nematoda Life Stage, in situ reporter) PMID:21177963
- sir-2.2: (Nematoda Life Stage, in situ reporter) PMID:15338614
- clec-199 (C-type lectin domain-containing protein): (Nematoda Life Stage, in situ reporter) PMID:27732864
- alg-1: (Nematoda Life Stage, in situ reporter) PMID:15338614
- prps-1: (Nematoda Life Stage, in situ reporter) PMID:31138122; (Nematoda Life Stage, in situ reporter) PMID:15338614
- nab-1: (Nematoda Life Stage, in situ reporter) PMID:16049479
- kin-4: (Nematoda Life Stage, in situ reporter) PMID:30773781
- nfya-1: (Nematoda Life Stage, RNA in situ) PMID:15704008; (adult Ce, in situ reporter) PMID:36330709; 1 more
- mab-21: (Nematoda Life Stage, in situ reporter) PMID:15338614
- olrn-1: (Nematoda Life Stage, in situ reporter) PMID:17251413
- dve-1: (Nematoda Life Stage, in situ reporter) PMID:15338614
- glb-12: (Nematoda Life Stage, in situ reporter) PMID:26621324; (Nematoda Life Stage, in situ reporter) PMID:18844991
- nhr-56: (Nematoda Life Stage, in situ reporter) PMID:17244357
- fzo-1: (Nematoda Life Stage, in situ reporter) PMID:15338614
- C09E9.1: (Nematoda Life Stage, in situ reporter) PMID:15338614
- srt-7: (Nematoda Life Stage, in situ reporter) PMID:15338614
- max-2: (Nematoda Life Stage, in situ reporter) PMID:17050621
- srab-14: (Nematoda Life Stage, in situ reporter) PMID:15338614
- sra-13 (Serpentine receptor class alpha-13): (Nematoda Life Stage, in situ reporter) PMID:15338614
- mir-82 (miscRNA): (Nematoda Life Stage, in situ reporter) PMID:18981266
- sdhb-1: (Nematoda Life Stage, in situ reporter) PMID:15338614
- srt-36: (Nematoda Life Stage, in situ reporter) PMID:15338614
- zag-1: (Nematoda Life Stage, in situ reporter) PMID:15338614; (Nematoda Life Stage, in situ reporter) PMID:12835395; 1 more
- sra-39 (Serpentine receptor class alpha-39): (Nematoda Life Stage, in situ reporter) PMID:15338614
- rpl-19: (Nematoda Life Stage, in situ reporter) PMID:15338614
- tax-2: (Nematoda Life Stage, in situ reporter) PMID:15338614
- Y73C8B.1: (Nematoda Life Stage, in situ reporter) PMID:15338614
- lect-2: (L3 larva Ce, in situ reporter) PMID:27705746; (L4 larva Ce, in situ reporter) PMID:27705746
- elpc-2: (Nematoda Life Stage, in situ reporter) PMID:31213517
- anat-1: (Nematoda Life Stage, in situ reporter) PMID:15338614
- M04F3.5: (adult hermaphrodite Ce, in situ reporter) PMID:22901814
- zipt-7.1: (Nematoda Life Stage, in situ reporter) PMID:15338614
- gcy-18: (Nematoda Life Stage, in situ reporter) PMID:15338614
- mir-59: (Nematoda Life Stage, in situ reporter) PMID:18981266
- egl-13: (Nematoda Life Stage, in situ reporter) PMID:9834196; (Nematoda Life Stage, in situ reporter) PMID:23586691; 1 more
- str-233: (Nematoda Life Stage, in situ reporter) PMID:29293491
- srx-47: (Nematoda Life Stage, in situ reporter) PMID:15338614
- glb-5 (Globin domain-containing protein): (Nematoda Life Stage, in situ reporter) PMID:18844991
- chin-1: (Nematoda Life Stage, in situ reporter) PMID:15338614
- ari-1.1: (Nematoda Life Stage, in situ reporter) PMID:15338614
- gei-8: (Nematoda Life Stage, in situ reporter) PMID:23484030
- K11H12.7: (adult Ce, in situ reporter) PMID:20226563; (larva Ce, in situ reporter) PMID:20226563
- srt-20: (Nematoda Life Stage, in situ reporter) PMID:15338614
- cpx-2: (Nematoda Life Stage, in situ reporter) PMID:21215631
- pde-2: (Nematoda Life Stage, in situ reporter) PMID:15338614
- acs-19: (Nematoda Life Stage, in situ reporter) PMID:15338614
- sre-32: (Nematoda Life Stage, in situ reporter) PMID:15338614
- nhx-8: (Nematoda Life Stage, in situ reporter) PMID:15338614
- str-129: (Nematoda Life Stage, in situ reporter) PMID:29293491
- mep-1: (Nematoda Life Stage, in situ reporter) PMID:15338614; (L2 larva Ce, in situ reporter) PMID:22901814
- lron-5: (Nematoda Life Stage, in situ reporter) PMID:15338614; (Nematoda Life Stage, in situ reporter) PMID:22138642
- srbc-58: (Nematoda Life Stage, in situ reporter) PMID:15338614
- tom-1: (Nematoda Life Stage, in situ reporter) PMID:16103915
- miz-1: (Nematoda Life Stage, in situ reporter) PMID:15338614
- inx-8: (Nematoda Life Stage, immunohistochemistry) PMID:25195067
- ceh-39: (Nematoda Life Stage, in situ reporter) PMID:17244357
- clp-1 (Calpain clp-1): (Nematoda Life Stage, in situ reporter) PMID:15338614
- aak-2: (Nematoda Life Stage, in situ reporter) PMID:15338614; (Nematoda Life Stage, in situ reporter) PMID:36653384
- hpo-29: (Nematoda Life Stage, in situ reporter) PMID:15338614
- acs-22: (Nematoda Life Stage, in situ reporter) PMID:20111596
- eps-8: (Nematoda Life Stage, in situ reporter) PMID:15338614
- daf-6 (SSD domain-containing protein): (Nematoda Life Stage, in situ reporter) PMID:16480708
- gpdh-2: (Nematoda Life Stage, in situ reporter) PMID:15338614
- wdr-48: (Nematoda Life Stage, in situ reporter) PMID:24356955
- mks-3: (Nematoda Life Stage, in situ reporter) PMID:22683808
- sru-17: (Nematoda Life Stage, in situ reporter) PMID:15338614
- mec-2: (Nematoda Life Stage, in situ reporter) PMID:15530389; (Nematoda Life Stage, expression assay) PMID:34875684; 2 more
- nlp-14: (Nematoda Life Stage, in situ reporter) PMID:10676452
- sqst-1 (ZZ-type domain-containing protein): (Nematoda Life Stage, in situ reporter) PMID:31827090; (Nematoda Life Stage, in situ reporter) PMID:15338614
- ipla-2: (Nematoda Life Stage, in situ reporter) PMID:24854345

Structure: head neuron
neuron with its cell body situated in the head, excluding the pharynx.
Identifier: WBbt:0006751
Parent terms: is a neuron; part of head
Child terms with annotated genes: BAGR (85); BAGL (85); AWCR (130); AWCL (130); AWBR (111); AWBL (112); AWAR (92); AWAL (93); AVL (39); AVKR (53); AVKL (52); AVJR (46); AVJL (46); AVHR (40); AVHL (40); AVER (65); AVEL (65); AVDR (62); AVDL (62); AVBR (57); AVBL (57); AVAR (95); AVAL (95); AUAR (54); AUAL (55); ASKR (175); ASKL (177); ASJR (142); ASJL (144); ASIR (262); ASIL (262); ASHR (166); ASHL (167); ASGR (98); ASGL (99); ASER (165); ASEL (167); RIML (58); AQR (69); RIH (42); RID (58); RICR (55); RICL (55); RIBR (46); ALA (58); RIBL (46); AIZR (47); RIAR (47); AIZL (47); RIAL (48); AIYR (125); AIYL (126); AINR (47); AINL (47); AIMR (62); AIML (62); AIBR (50); AIBL (50); AIAR (50); AIAL (50)
